negative regulation of retinoic acid receptor signaling pathway
Danio rerio, Gene Ontology annotations

Any process that stops, prevents, or reduces the frequency, rate or extent of retinoic acid receptor signaling pathway activity.

Identifier: GO:0048387
Synonyms: down regulation of retinoic acid receptor signaling pathway; down-regulation of retinoic acid receptor signaling pathway; downregulation of retinoic acid receptor signaling pathway; negative regulation of RAR signaling pathway; negative regulation of RAR signalling pathway; negative regulation of retinoic acid receptor signalling pathway
Parent terms: is a regulation of retinoic acid receptor signaling pathway; is a negative regulation of intracellular signal transduction
Regulates: negatively regulates retinoic acid receptor signaling pathway
Aspect: biological process
Evidence codes: IDA direct assay; IMP mutant phenotype; ISS sequence or structural similarity

Genes annotated directly (3):
- cnot1 (CCR4-NOT transcription complex, subunit 1): involved in, ISS
- cyp26b1 (cytochrome P450 family 26 subfamily B member 1): acts upstream of or within, IDA PMID:15661642 | involved in, IDA PMID:15661642
- foxc1a (forkhead box C1a): acts upstream of or within, IMP PMID:25724646
